aminopeptidase activity
Bos taurus, Gene Ontology annotations

Catalysis of the hydrolysis of a single N-terminal amino acid residue from a polypeptide chain.

Identifier: GO:0004177
Parent terms: is a exopeptidase activity
Child terms with annotated genes: glutamyl aminopeptidase activity (1); initiator methionyl aminopeptidase activity (4); alanyl aminopeptidase activity (2); tripeptide aminopeptidase activity (1); cysteine-type aminopeptidase activity (1); metalloaminopeptidase activity (21)
Aspect: molecular function
Evidence codes: EXP inferred from experiment; IBA biological aspect of ancestor; IEA electronic annotation; ISS sequence or structural similarity

Genes annotated directly (9):
- CTSH (cathepsin H): enables, ISS
- BLMH (bleomycin hydrolase): enables, IBA; IEA
- TPP2 (tripeptidyl peptidase 2): enables, ISS
- LAP3 (leucine aminopeptidase 3): enables, EXP PMID:14583094; IEA; ISS
- XPNPEP1 (X-prolyl aminopeptidase 1): enables, IEA; ISS
- ENPEP (glutamyl aminopeptidase): enables, IEA; ISS
- METAP2 (methionyl aminopeptidase 2): enables, IEA; IBA
- PLBD1 (phospholipase B domain containing 1): enables, ISS
- LTA4H (leukotriene A4 hydrolase): enables, ISS; IBA

Genes annotated directly: enables, IEA (10):
NPEPPS DNPEP ERAP2 METAP1 TRHDE KDM8 RNPEP ERAP1 XPNPEP2 XPNPEP3

Further genes annotated to more specific terms (9):
- ACTMAP (actin maturation protease)
- ANPEP (alanyl aminopeptidase, membrane)
- AOPEP (aminopeptidase O (putative))
- LVRN (laeverin)
- METAP1D (methionyl aminopeptidase type 1D, mitochondrial)
- MMP14 (matrix metallopeptidase 14)
- MMP16 (matrix metallopeptidase 16)
- PEPD (peptidase D)
- RNPEPL1 (arginyl aminopeptidase like 1)
